Organism: Homo sapiens
Source: miEAA, GO Annotations indirect mature

microRNAs (362):
hsa-let-7a-3p, hsa-let-7a-5p, hsa-let-7b-3p, hsa-let-7f-1-3p, hsa-let-7i-3p, hsa-miR-1-3p, hsa-miR-100-3p, hsa-miR-101-3p, hsa-miR-106a-5p, hsa-miR-106b-3p, hsa-miR-106b-5p, hsa-miR-1178-3p, hsa-miR-1203, hsa-miR-1236-3p, hsa-miR-1237-5p, hsa-miR-1238-3p, hsa-miR-124-3p, hsa-miR-1244, hsa-miR-125a-3p, hsa-miR-1267, hsa-miR-127-5p, hsa-miR-1277-5p, hsa-miR-1281, hsa-miR-1286, hsa-miR-1296-3p,
hsa-miR-130a-3p, hsa-miR-130b-3p, hsa-miR-130b-5p, hsa-miR-138-5p, hsa-miR-141-5p, hsa-miR-142-3p, hsa-miR-143-5p, hsa-miR-145-5p, hsa-miR-146a-5p, hsa-miR-146b-5p, hsa-miR-1470, hsa-miR-148a-3p, hsa-miR-148b-3p, hsa-miR-149-3p, hsa-miR-149-5p, hsa-miR-152-3p, hsa-miR-15a-5p, hsa-miR-15b-5p, hsa-miR-16-5p, hsa-miR-17-5p, hsa-miR-183-5p, hsa-miR-185-3p, hsa-miR-186-5p, hsa-miR-18a-3p, hsa-miR-190a-3p,
hsa-miR-1913, hsa-miR-193b-3p, hsa-miR-195-5p, hsa-miR-19a-3p, hsa-miR-19b-3p, hsa-miR-203a-3p, hsa-miR-204-5p, hsa-miR-20a-5p, hsa-miR-20b-5p, hsa-miR-210-5p, hsa-miR-211-5p, hsa-miR-2115-5p, hsa-miR-214-3p, hsa-miR-218-5p, hsa-miR-2276-5p, hsa-miR-2277-5p, hsa-miR-26b-5p, hsa-miR-27a-5p, hsa-miR-28-5p, hsa-miR-29a-3p, hsa-miR-29b-3p, hsa-miR-29c-3p, hsa-miR-300, hsa-miR-301a-3p, hsa-miR-301b-3p,
hsa-miR-302a-3p, hsa-miR-302b-3p, hsa-miR-302c-3p, hsa-miR-302c-5p, hsa-miR-302d-3p, hsa-miR-302e, hsa-miR-30c-5p, hsa-miR-3124-3p, hsa-miR-3135b, hsa-miR-3143, hsa-miR-3148, hsa-miR-3151-5p, hsa-miR-3153, hsa-miR-3175, hsa-miR-3178, hsa-miR-3182, hsa-miR-3183, hsa-miR-3190-3p, hsa-miR-3199, hsa-miR-32-5p, hsa-miR-3202, hsa-miR-324-3p, hsa-miR-328-5p, hsa-miR-331-3p, hsa-miR-335-3p,
hsa-miR-335-5p, hsa-miR-342-5p, hsa-miR-34a-5p, hsa-miR-3529-3p, hsa-miR-3609, hsa-miR-3613-3p, hsa-miR-3619-5p, hsa-miR-3620-3p, hsa-miR-3646, hsa-miR-3648, hsa-miR-3652, hsa-miR-3658, hsa-miR-3662, hsa-miR-3663-3p, hsa-miR-3666, hsa-miR-3667-3p, hsa-miR-3667-5p, hsa-miR-367-5p, hsa-miR-370-5p, hsa-miR-372-3p, hsa-miR-373-3p, hsa-miR-381-3p, hsa-miR-381-5p, hsa-miR-3907, hsa-miR-3924,
hsa-miR-3927-5p, hsa-miR-3934-5p, hsa-miR-3939, hsa-miR-3940-3p, hsa-miR-3978, hsa-miR-423-5p, hsa-miR-424-5p, hsa-miR-4255, hsa-miR-4263, hsa-miR-4283, hsa-miR-4287, hsa-miR-4292, hsa-miR-4295, hsa-miR-4308, hsa-miR-4327, hsa-miR-4430, hsa-miR-4433a-3p, hsa-miR-4447, hsa-miR-4463, hsa-miR-4466, hsa-miR-4469, hsa-miR-4472, hsa-miR-4481, hsa-miR-4488, hsa-miR-4489,
hsa-miR-4492, hsa-miR-4498, hsa-miR-4501, hsa-miR-4505, hsa-miR-450a-1-3p, hsa-miR-4515, hsa-miR-4520-2-3p, hsa-miR-4520-3p, hsa-miR-4524a-3p, hsa-miR-4529-3p, hsa-miR-4533, hsa-miR-454-3p, hsa-miR-4651, hsa-miR-4652-3p, hsa-miR-4652-5p, hsa-miR-4659a-3p, hsa-miR-4659b-3p, hsa-miR-4664-5p, hsa-miR-4666a-3p, hsa-miR-4667-3p, hsa-miR-4671-3p, hsa-miR-4685-3p, hsa-miR-4691-5p, hsa-miR-4696, hsa-miR-4697-5p,
hsa-miR-4700-3p, hsa-miR-4706, hsa-miR-4711-3p, hsa-miR-4713-5p, hsa-miR-4722-5p, hsa-miR-4723-3p, hsa-miR-4728-5p, hsa-miR-4731-3p, hsa-miR-4731-5p, hsa-miR-4737, hsa-miR-4745-5p, hsa-miR-4746-5p, hsa-miR-4749-3p, hsa-miR-4749-5p, hsa-miR-4752, hsa-miR-4753-3p, hsa-miR-4755-5p, hsa-miR-4767, hsa-miR-4768-5p, hsa-miR-4778-3p, hsa-miR-4778-5p, hsa-miR-4796-3p, hsa-miR-4799-5p, hsa-miR-4801, hsa-miR-484,
hsa-miR-486-3p, hsa-miR-497-5p, hsa-miR-5001-5p, hsa-miR-5006-3p, hsa-miR-5011-5p, hsa-miR-505-3p, hsa-miR-505-5p, hsa-miR-5088-3p, hsa-miR-511-3p, hsa-miR-516a-3p, hsa-miR-516b-3p, hsa-miR-519a-3p, hsa-miR-519b-3p, hsa-miR-519c-3p, hsa-miR-519d-3p, hsa-miR-520a-3p, hsa-miR-520b-3p, hsa-miR-520c-3p, hsa-miR-520d-3p, hsa-miR-520e-3p, hsa-miR-520f-3p, hsa-miR-526b-3p, hsa-miR-548a-5p, hsa-miR-548ab, hsa-miR-548ac,
hsa-miR-548ad-5p, hsa-miR-548ae-5p, hsa-miR-548ah-5p, hsa-miR-548ak, hsa-miR-548am-5p, hsa-miR-548ap-5p, hsa-miR-548aq-5p, hsa-miR-548ar-5p, hsa-miR-548as-3p, hsa-miR-548as-5p, hsa-miR-548au-5p, hsa-miR-548ay-5p, hsa-miR-548b-5p, hsa-miR-548bb-3p, hsa-miR-548bb-5p, hsa-miR-548c-3p, hsa-miR-548c-5p, hsa-miR-548d-3p, hsa-miR-548d-5p, hsa-miR-548h-3p, hsa-miR-548h-5p, hsa-miR-548i, hsa-miR-548j-5p, hsa-miR-548n, hsa-miR-548o-5p,
hsa-miR-548q, hsa-miR-548w, hsa-miR-548y, hsa-miR-548z, hsa-miR-5571-5p, hsa-miR-559, hsa-miR-5591-3p, hsa-miR-562, hsa-miR-576-5p, hsa-miR-5787, hsa-miR-581, hsa-miR-589-5p, hsa-miR-592, hsa-miR-603, hsa-miR-607, hsa-miR-608, hsa-miR-6090, hsa-miR-6124, hsa-miR-615-5p, hsa-miR-616-3p, hsa-miR-6165, hsa-miR-623, hsa-miR-627-3p, hsa-miR-629-3p, hsa-miR-636,
hsa-miR-642a-5p, hsa-miR-6499-3p, hsa-miR-6515-3p, hsa-miR-660-5p, hsa-miR-668-3p, hsa-miR-6731-5p, hsa-miR-6733-5p, hsa-miR-6737-5p, hsa-miR-6739-5p, hsa-miR-6740-5p, hsa-miR-6743-3p, hsa-miR-6746-5p, hsa-miR-6747-5p, hsa-miR-6749-3p, hsa-miR-675-5p, hsa-miR-6756-5p, hsa-miR-6766-5p, hsa-miR-6769b-3p, hsa-miR-6771-5p, hsa-miR-6776-3p, hsa-miR-6777-5p, hsa-miR-6778-3p, hsa-miR-6780a-3p, hsa-miR-6783-5p, hsa-miR-6784-3p,
hsa-miR-6785-5p, hsa-miR-6791-5p, hsa-miR-6792-3p, hsa-miR-6795-5p, hsa-miR-6798-3p, hsa-miR-6804-5p, hsa-miR-6808-3p, hsa-miR-6809-3p, hsa-miR-6812-5p, hsa-miR-6819-5p, hsa-miR-6824-5p, hsa-miR-6825-5p, hsa-miR-6829-5p, hsa-miR-6832-3p, hsa-miR-6833-3p, hsa-miR-6833-5p, hsa-miR-6838-5p, hsa-miR-6846-3p, hsa-miR-6846-5p, hsa-miR-6848-5p, hsa-miR-6852-5p, hsa-miR-6858-3p, hsa-miR-6859-3p, hsa-miR-6862-3p, hsa-miR-6865-3p,
hsa-miR-6867-3p, hsa-miR-6870-3p, hsa-miR-6875-3p, hsa-miR-6883-5p, hsa-miR-6885-5p, hsa-miR-6887-5p, hsa-miR-6889-5p, hsa-miR-6892-3p, hsa-miR-7-5p, hsa-miR-7106-3p, hsa-miR-7109-5p, hsa-miR-7113-3p, hsa-miR-7152-3p, hsa-miR-7153-5p, hsa-miR-7155-5p, hsa-miR-7162-5p, hsa-miR-761, hsa-miR-762, hsa-miR-764, hsa-miR-767-5p, hsa-miR-7704, hsa-miR-7850-5p, hsa-miR-7973, hsa-miR-8052, hsa-miR-8055,
hsa-miR-8074, hsa-miR-8085, hsa-miR-8485, hsa-miR-873-5p, hsa-miR-877-3p, hsa-miR-9-5p, hsa-miR-92a-2-5p, hsa-miR-92a-3p, hsa-miR-92b-3p, hsa-miR-93-5p, hsa-miR-941, hsa-miR-98-3p

microRNA set: cardiac muscle cell differentiation (GO:0055007)
